# Endothelial Cell Brain Non-Microglia CL:0000115

Organism: Mus musculus
Source: Enrichr library Tabula Muris
Set type: marker genes of a cell type
Resource: https://tabula-muris.ds.czbiohub.org/

Genes (84):
- Abcc4 (ATP-binding cassette, sub-family C member 4)
- Abcg2 (ATP binding cassette subfamily G member 2 (Junior blood group))
- Ablim1 (actin-binding LIM protein 1)
- Acvrl1 (activin A receptor, type II-like 1)
- Anxa3 (annexin A3)
- Apold1 (apolipoprotein L domain containing 1)
- Arl4a (ADP-ribosylation factor-like 4A)
- Atp10a (ATPase, class V, type 10A)
- Bsg (basigin)
- Cd34 (CD34 antigen)
- Cd93 (CD93 antigen)
- Cdh5 (cadherin 5)
- Cgnl1 (cingulin-like 1)
- Cldn5 (claudin 5)
- Clic5 (chloride intracellular channel 5)
- Cmtm8 (CKLF-like MARVEL transmembrane domain containing 8)
- Ctsh (cathepsin H)
- Cxcl12 (C-X-C motif chemokine ligand 12)
- Degs2 (delta 4-desaturase, sphingolipid 2)
- Egfl7 (EGF-like domain 7)
- Emcn (endomucin)
- Eng (endoglin)
- Esam (endothelial cell-specific adhesion molecule)
- Ets1 (Ets proto-oncogene 1, transcription factor)
- Fgd5 (FYVE, RhoGEF and PH domain containing 5)
- Fli1 (Fli1 proto-oncogene, ETS transcription factor)
- Flt1 (FMS-like tyrosine kinase 1)
- Fn1 (fibronectin 1)
- Foxf2 (forkhead box F2)
- Foxq1 (forkhead box Q1)
- Fxyd5 (FXYD domain-containing ion transport regulator 5)
- Gata2 (GATA binding protein 2)
- Gch1 (GTP cyclohydrolase 1)
- Gimap6 (GTPase, IMAP family member 6)
- Gpr4 (G protein-coupled receptor 4)
- Grap (GRB2-related adaptor protein)
- Hmcn1 (hemicentin 1)
- Hspa12b (heat shock protein family A (Hsp70) member 12B)
- Icam2 (intercellular adhesion molecule 2)
- Id1 (inhibitor of DNA binding 1, HLH protein)
- Ifitm3 (interferon induced transmembrane protein 3)
- Itm2a (integral membrane protein 2A)
- Kank3 (KN motif and ankyrin repeat domains 3)
- Klf2 (Kruppel-like transcription factor 2 (lung))
- Lef1 (lymphoid enhancer binding factor 1)
- Lmo2 (LIM domain only 2)
- Lsr (lipolysis stimulated lipoprotein receptor)
- Ltbp4 (latent transforming growth factor beta binding protein 4)
- Ly6e (lymphocyte antigen 6 family member E)
- Mmrn2 (multimerin 2)
- Nos3 (nitric oxide synthase 3, endothelial cell)
- Nostrin (nitric oxide synthase trafficker)
- Ocln (occludin)
- Palmd (palmdelphin)
- Paqr5 (progestin and adipoQ receptor family member V)
- Pecam1 (platelet/endothelial cell adhesion molecule 1)
- Pglyrp1 (peptidoglycan recognition protein 1)
- Pltp (phospholipid transfer protein)
- Podxl (podocalyxin-like)
- Prom1 (prominin 1)
- Ptprb (protein tyrosine phosphatase receptor type B)
- Ramp2 (receptor (calcitonin) activity modifying protein 2)
- Rasip1 (Ras interacting protein 1)
- Robo4 (roundabout guidance receptor 4)
- Sema3c (sema domain, immunoglobulin domain (Ig), short basic domain, secreted, (semaphorin) 3C)
- Sgms1 (sphingomyelin synthase 1)
- Slc22a8 (solute carrier family 22 (organic anion transporter), member 8)
- Slc40a1 (solute carrier family 40 (iron-regulated transporter), member 1)
- Slc7a5 (solute carrier family 7 (cationic amino acid transporter, y+ system), member 5)
- Slfn5 (schlafen 5)
- Sox17 (SRY (sex determining region Y)-box 17)
- Sox18 (SRY (sex determining region Y)-box 18)
- Spock2 (sparc/osteonectin, cwcv and kazal-like domains proteoglycan 2)
- Srgn (serglycin)
- St3gal6 (ST3 beta-galactoside alpha-2,3-sialyltransferase 6)
- St6galnac2 (ST6 (alpha-N-acetyl-neuraminyl-2,3-beta-galactosyl-1,3)-N-acetylgalactosaminide alpha-2,6-sialyltransferase 2)
- Tek (TEK receptor tyrosine kinase)
- Tgfbr2 (transforming growth factor, beta receptor II)
- Thbd (thrombomodulin)
- Tie1 (tyrosine kinase with immunoglobulin-like and EGF-like domains 1)
- Tmem204 (transmembrane protein 204)
- Ushbp1 (USH1 protein network component harmonin binding protein 1)
- Vwa1 (von Willebrand factor A domain containing 1)
- Wfdc1 (WAP four-disulfide core domain 1)
